Gene set: GOBP_NEGATIVE_REGULATION_OF_POTASSIUM_ION_TRANSMEMBRANE_TRANSPORT
Species: Homo sapiens
Database: MSigDB 2026.2.Hs, GO biological process
Description: negative regulation of potassium ion transmembrane transport
Exact source: GO:1901380

Members (22):
ADAM23, ANK3, BIN1, CAV1, CAV3, KCNE1, KCNE2, KCNE3, KCNE5, KCNH2, KCNQ1, KCNRG, LGI1, MIR103A1, MIR212, MIR26A1, MIR29B1, MIR30D, NEDD4, NEDD4L, RGS4, WWP2
